equatorial
Homo sapiens, Harmonizome dataset GeneRIF Biological Term Annotations

Set type: biological term
Association: gene-biological term associations from literature-supported statements describing functions of genes
Measurement: association by literature curation

Genes (10):
- AURKB (aurora kinase B)
- CST8 (cystatin 8)
- ECT2 (epithelial cell transforming 2)
- KIF20A (kinesin family member 20A)
- KIT (KIT proto-oncogene, receptor tyrosine kinase)
- MPDZ (multiple PDZ domain crumbs cell polarity complex component)
- NOX5 (NADPH oxidase 5)
- RHOA (ras homolog family member A)
- SPAG9 (sperm associated antigen 9)
- SPESP1 (sperm equatorial segment protein 1)
